Organism: Rattus norvegicus
Source: Reactome, Enrichment Map gene sets
Note: members projected from human orthologs

Genes (5):
Apob, Apoe, Ldlr, Ldlrap1, Lipc

Pathway: Chylomicron clearance
Identifier: 10184777
